Signalling to RAS
Rattus norvegicus, Reactome, Enrichment Map gene sets

Identifier: 10184697
Note: members projected from human orthologs

Genes (13):
Mapk11 Shc1 Sos1 Shc2 Mapkapk3 Mapkapk2 Grb2 Kras Mapk14 Nras Shc3 Hras Ralgds
